MAPROTILINE
Homo sapiens, DGIdb

Targets (12):
- ABCB1 (ATP binding cassette subfamily B member 1): PharmGKB
- ATXN2 (ataxin 2): DTC
- CYP1A2 (cytochrome P450 family 1 subfamily A member 2): DTC
- CYP2C9 (cytochrome P450 family 2 subfamily C member 9): DTC
- CYP2D6 (cytochrome P450 family 2 subfamily D member 6 (gene/pseudogene)): DTC
- CYP3A4 (cytochrome P450 family 3 subfamily A member 4): DTC
- DRD1 (dopamine receptor D1): DTC
- MTOR (mechanistic target of rapamycin kinase): DTC
- SLC6A2 (solute carrier family 6 member 2): inhibitor; GuideToPharmacology, TEND, TTD, TdgClinicalTrial
- TP53 (tumor protein p53): DTC
- TRPM3 (transient receptor potential cation channel subfamily M member 3): blocker; GuideToPharmacology
- TSHR (thyroid stimulating hormone receptor): DTC
